Organism: Homo sapiens
Source: MSigDB 2026.2.Hs, GO biological process

Members (6):
STING1, GRN, MCOLN1, PPP3CB, GABARAP, IRGM

Gene set: GOBP_POSITIVE_REGULATION_OF_LYSOSOME_ORGANIZATION
positive regulation of lysosome organization
Exact source: GO:1905673
